# developmental and epileptic encephalopathy, 33

Organism: Homo sapiens
Source: GenCC gene-disease validity submissions

Genes (1):
- EEF1A2 (eukaryotic translation elongation factor 1 alpha 2): moderate (autosomal dominant, Ambry Genetics); strong (autosomal dominant, Labcorp Genetics (formerly Invitae)) PMID:7078649 PMID:9539760; strong (autosomal dominant, G2P) PMID:23647072 PMID:32196822

Identifier: MONDO:0014625
